Organism: Homo sapiens
Source: Gene Ontology annotations
Aspect: cellular component
Evidence codes: IEA electronic annotation

Genes annotated directly (3):
- ACTA2: located in, IEA
- PECAM1 (platelet and endothelial cell adhesion molecule 1): located in, IEA
- IDO1 (indoleamine 2,3-dioxygenase 1): located in, IEA

GO term: smooth muscle contractile fiber
The contractile fiber of smooth muscle cells.
Identifier: GO:0030485
Parent terms: is a contractile muscle fiber
